Organism: Homo sapiens
Source: Enrichr library Rare Diseases GeneRIF ARCHS4 Predictions
Set type: genes associated with a disease
Resource: https://www.ncbi.nlm.nih.gov/gene/about-generif

Genes (200):
PRKCSH, SKIC2, PRPF19, AGPAT3, NPLOC4, CLCN7, UBE2M, DIAPH1, VARS1, UBE3C, ATXN2L, PES1, DHX37, NUCB1, DDX54, GCN1, CSNK1G2, GAK, AKT1, HDGF, GNB2, MAPKAPK2, SLC4A2, KHSRP, MYO9B,
NSUN2, PPIF, HRC, ADRM1, DAZAP1, SF1, PPP6R1, CHMP4B, XAB2, PRKACA, SEPTIN9, FBRS, POM121, TMEM63B, CAPN15, GRK6, INCENP, PSMD3, ACIN1, ANKRD52, RAPGEF1, SBNO2, PCNX3, TAOK2, MAFG,
BSG, SCAF1, ESRRA, EEF2, GANAB, WDTC1, TRIP10, OGFR, PPP1R12C, CDC37, TMEM259, TKT, PRRC2A, FBXW5, DVL1, ATAD3A, ELF4, MYBBP1A, AFG3L2, NOC2L, FHOD1, RPS6KA4, TATDN2, POLG, EHD1,
BAG6, INTS1, LRRC59, LAMP1, PTBP1, ARHGEF2, KIF1C, MYO18A, DCAF15, TPCN1, ATXN7L3, ILRUN, ZNF598, NACC1, DENND4B, MOGS, CLASRP, RAB35, ARHGEF11, ATP2A2, CNOT3, SYMPK, ABCD1, SBF1, RPTOR,
TNIP1, MAN2B1, NELFB, TRIM28, LDHD, YBX3, NUP210, EIF3B, TMEM250, TRAPPC10, ANXA11, RAB5C, ZDHHC5, MAF1, CLUH, GRN, USP19, CLPTM1, PPTC7, ACO2, AKT1S1, INPPL1, SLC41A1, TPD52L2, NFE2L1,
DLST, EHBP1L1, TLN1, ZNF768, ZNF865, STRN4, MAZ, UBR4, MYL3, KDM5C, ISY1-RAB43, HIRA, HSPB7, WDR81, AXIN1, FLII, MAPKAPK3, BLTP2, PLEKHM2, FAM120A, MAFK, SMG5, CKMT2, AP5B1, GRINA,
PABPC4, DHX38, CARM1, MAPKAP1, IRAK1, PHRF1, APH1A, TRIM25, SDF4, KLF16, TNNC1, UPF1, MFN2, ACADVL, SUPT6H, USF2, SF3A2, PACSIN3, ZNF787, SZRD1, ANAPC2, GATAD2A, RXRA, NOP9, PIEZO1,
REXO1, DNM2, SMARCD2, STK40, PTPA, NEURL4, SRCAP, RANGAP1, RNF40, RAB1B, CCAR2, CCDC71, SART1, MGAT1, ZNF710, LONP1, CMTR1, OGDH, CERS2, CENPB, EIF4G1, HNRNPUL1, CAPNS1, HNRNPL, SENP3

Gene list: Barth syndrome
